# positive regulation of lens fiber cell differentiation

Organism: Homo sapiens
Source: Gene Ontology annotations
Aspect: biological process
Evidence codes: IDA direct assay

Any process that activates or increases the frequency, rate or extent of lens fiber cell differentiation.

Genes annotated directly (1):
- FGF2 (fibroblast growth factor 2): involved in, IDA PMID:29501879

Identifier: GO:1902748
Synonyms: positive regulation of lens fibre cell differentiation; up regulation of lens fiber cell differentiation; up regulation of lens fibre cell differentiation; up-regulation of lens fiber cell differentiation; up-regulation of lens fibre cell differentiation; upregulation of lens fiber cell differentiation
Parent terms: is a positive regulation of epithelial cell differentiation; is a positive regulation of multicellular organismal process; is a regulation of lens fiber cell differentiation
Regulates: positively regulates lens fiber cell differentiation
